Organism: Homo sapiens
Source: Enrichr library Rare Diseases AutoRIF Gene Lists
Set type: genes associated with a disease
Resource: https://amp.pharm.mssm.edu/geneshot/

Genes (11):
- COL10A1 (collagen type X alpha 1 chain)
- COL11A1 (collagen type XI alpha 1 chain)
- COL11A2 (collagen type XI alpha 2 chain)
- COL2A1 (collagen type II alpha 1 chain)
- COL9A2 (collagen type IX alpha 2 chain)
- COL9A3 (collagen type IX alpha 3 chain)
- FGFR3 (fibroblast growth factor receptor 3)
- MATN3 (matrilin 3)
- MMP13 (matrix metallopeptidase 13)
- PTH1R (parathyroid hormone 1 receptor)
- TRPV4 (transient receptor potential cation channel subfamily V member 4)

Gene list: Spondyloepimetaphyseal dysplasia Strudwick type
